Organism: Homo sapiens
Source: Harmonizome dataset TISSUES Curated Tissue Protein Expression Evidence Scores
Set type: tissue
Association: protein-tissue associations by integrating evidence from manual literature curation
Measurement: association by literature curation

Genes (7):
- MMP19 (matrix metallopeptidase 19)
- SLC15A3 (solute carrier family 15 member 3)
- ACAN (aggrecan)
- PLA2G2A (phospholipase A2 group IIA)
- TIMP2 (TIMP metallopeptidase inhibitor 2)
- CTSC (cathepsin C)
- TIMP1 (TIMP metallopeptidase inhibitor 1)

Gene list: synovia
A transparent viscid lubricating fluid secreted by a membrane of an articulation, bursa, or tendon sheath. (BRENDA Tissue and Enzyme Source Ontology, BTO_0001339)
